# nerve growth factor signaling pathway

Organism: Caenorhabditis elegans
Source: Gene Ontology annotations
Aspect: biological process
Evidence codes: IBA biological aspect of ancestor

The series of molecular signals initiated by nerve growth factor (NGF) binding to its receptor on the surface of a target cell, and ending with the regulation of a downstream cellular process, e.g. transcription.

Genes annotated directly (1):
- kdin-1 (KAP NTPase domain-containing protein): involved in, IBA

Identifier: GO:0038180
Synonyms: nerve growth factor signalling pathway; NGF signaling pathway
Parent terms: is a neurotrophin signaling pathway; part of cellular response to nerve growth factor stimulus
